Organism: Homo sapiens
Source: Harmonizome dataset DISEASES Text-mining Gene-Disease Association Evidence Scores
Set type: disease
Association: gene-disease associations from automated text-mining of biomedical literature
Measurement: association by text-mining

Genes (21):
KRT8, S100P, PLAG1, KRT7, EWSR1, KRT1, FOXO4, KRT20, SMARCB1, CD34, MYH11, KRT19, KITLG, ETV3, ENO2, HEXA, HMGA2, MLANA, KRT5, B3GAT1, GFAP

Gene set: parachordoma
